PD229951
Homo sapiens, Probes & Drugs

Targets (11):
- AMPC: biochemical pActivity 4.0
- GAA (alpha glucosidase): biochemical pActivity 4.45
- KDM4E (lysine demethylase 4E): biochemical pActivity 5.5
- M1AAP: biochemical pActivity 4.47
- ALDH1A1 (aldehyde dehydrogenase 1 family member A1): biochemical pActivity 5.5
- IMPA1 (inositol monophosphatase 1): biochemical pActivity 4.9
- GLA (galactosidase alpha): biochemical pActivity 4.45
- HIF1A (hypoxia inducible factor 1 subunit alpha): biochemical pActivity 5.1
- TGR: biochemical pActivity 4.3
- HPGD (15-hydroxyprostaglandin dehydrogenase): biochemical pActivity 5.95
- ERAP1 (endoplasmic reticulum aminopeptidase 1): biochemical pActivity 5.17
